SNORD18C (Homo sapiens): relations recorded in curated interaction databases

SNORD18C interacts with TRIM25 (BioGRID) [PMID 29117863].